MZF1 5-13 (human)
Homo sapiens, Enrichr library TRANSFAC and JASPAR PWMs

Set type: genes with a predicted binding motif of a transcription factor near the promoter
Resource: http://jaspar.genereg.net/html/DOWNLOAD/

Genes (316):
ABCG1, ADAMTS14, ADGRB3, ADSS1, AIMP1, ALDH4A1, ALKAL2, ANGPTL1, ANKRD26, APBB1IP, ARHGEF2, ARHGEF7, ASIC4, ASMTL-AS1, ASNS, ASRGL1, ASTN2, ATP1A3, ATP5F1EP2, ATP6V1G2-DDX39B, ATXN7L3B, BCAP31, BICRAL, BMS1, BORCS6,
BRD2, C19orf73, C22orf23, C6orf47, CA12, CARD19, CCNA2, CD22, CD36, CDC25B, CDH13, CECR7, CEP120, CHMP1B, CHMP2A, CHN2, CHRDL2, CITED2, CLRN1-AS1, CLSTN1, CLXN, CNBP, COLGALT1, COPS3, COX14,
CSF2RA, CSNK2A3, CTNNA3, CXCL9, CYFIP2, CYP21A2, DAPK1, DCBLD1, DDX39B, DGKK, DNAI1, DNMT3B, DOCK6, DOK7, DPH3P1, DSCR9, EGFL8, EHBP1, EHMT2, EIF2D, EPOP, ERBB2, ERC2-IT1, EXOC3-AS1, FAM131A,
FAT4, FBH1, FCGR1BP, FEZF2, FHOD1, FKBPL, FKRP, FLOT1, FNDC5, FOXA3, FYTTD1, G0S2, GALC, GALNT9, GAS7, GATA1, GDI1, GNL1, GP5, GPATCH4, GPHRB, GRAPL, GTF2A1L, GTPBP6, GUCY1B2,
H2BW2, HCG22, HCG26, HCP5, HLA-E, HMBOX1, HOXA11-AS, HSPE1, HSPE1-MOBKL3, HTR2B, HVCN1, ICA1, IFT172, IRX2-DT, ITGAV, KCNK4, KCNMB3, KDM4C, KLF3, KPNB1, KREMEN1, LARGE1, LATS2, LAYN, LCLAT1,
LEAP2, LIMS1, LINC00488, LINC00685, LOC100130954, LOC100131347, LOC100132215, LOC100507032, LOC126536, LOC220594, LOC391322, LOC400550, LOC401242, LOC404266, LOC440925, LOC642924, LOC653501, LOC728855, LOC729799, LOC731789, LPAL2, LSM2, MAP1S, MCC, ME2,
MGAT5, MILR1, MIR1179, MIR1233-1, MIR1233-2, MIR138-1, MIR222, MIR3648-1, MIR365A, MIR3687, MIR548I1, MIR548W, MIR589, MIR99B, MRPL41, MRPL43, MSANTD1, MUC6, MYBPC2, MYH3, NBPF14, NCF1, NCF1C, NCR2, NEU1,
NFAM1, NGF, NHLH2, NIPSNAP1, NLRP1, NOLC1, NPEPL1, NR2F1-AS1, NRP2, NT5C2, NYNRIN, ODC1, OR51D1, OR8S1, OVCH2, OXSR1, PACSIN3, PARL, PBX2, PDAP1, PDIK1L, PEX14, PHLDB1, PIP4P2, PIWIL3,
PKP2, PLCB3, POLR2J2, PPP1R14C, PPP1R18, PPP4R4, PRIMA1, PRKDC, PROM1, PRR15L, PRRC2A, PRRG1, PSMA7, PTPRF, PURG, RAB25, RAPGEF3, RASGRP3, RBBP8, RBM34, RBMXL2, RCOR2, REXO1L1P, REXO1L2P, RFK,
RFLNB, RHBDD1, RHCG, RNF186, RNF213, RNF39, RORC, RPA2, RPL19P12, RPL36, RPL36A, RPL36A-HNRNPH2, S100A13, SEPT5-GP1BB, SEPTIN9, SERPINA4, SHC1, SIN3A, SLC1A5, SLC22A17, SLC25A22, SLC25A26, SLC25A41, SLC40A1, SMG6,
SMTN, SNAP25, SNAP47, SNORA38, SNORA70E, SNORD16, SNX7, SNX9, SOX13, SPATA32, SPINK9, SPRN, SREK1IP1, SRSF12, SSR4, STK32A, STUB1, SUMO1P3, SURF2, TAS1R2, TBL1X, TCF19, THAP2, THAP4, THBS1,
TLE5, TMCO4, TMEM129, TMEM256, TMEM256-PLSCR3, TNF, TNFRSF8, TNR, TNXB, TOP2A, TP53TG1, TRIM26, TRIM40, TRIM60, TRPC3, TSACC, TSPAN6, TTC4, UCP1, UGT1A6, UNC5CL, USP20, VARS1, VEPH1, WASHC2A,
WDCP, WDR24, WDR25, WDR27, WNT2B, ZBED11, ZCCHC17, ZFP57, ZFP92, ZGPAT, ZNF185, ZNF32, ZNF420, ZNF542P, ZNF609, ZNF658
